Organism: Homo sapiens
Source: Harmonizome dataset Pathway Commons Protein-Protein Interactions
Set type: interacting protein
Association: protein-protein associations from low-throughput or high-throughput protein-protein interaction data
Measurement: association by data aggregation

Genes (2092):
ACTN1, VAV3, PRPF4, DSC1, MAPKAPK2, PRKAB1, POP1, RFC1, LSM7, RPS5, EIF3E, RPS15A, KRT19, SMARCA4, CLCF1, RBM8A, MARS1, TOE1, CELF2, PROSER2, AGL, PRKCSH, LGMN, PAIP2, HBA2,
HNRNPU, DICER1, PDIA4, CD4, FARSB, PDIA3, ALDH2, HSP90AB2P, DLST, SERPINB13, EIF1B, SON, AGK, MELK, SEC24C, ESR2, XPO1, KPNB1, FER, EGFR, MRE11, ASB2, MRPS11, ANAPC5, RPLP0,
BPIFC, MRPL19, RPS21, PTPN11, GTF2E1, SLC3A2, RECQL, THEM6, ELAVL1, CRKL, GOLGA4, HBE1, PDHA1, RPL14, SLX9, TMED10, CDIPT, PURB, SRPRB, PRKCD, ECPAS, ZFR, WIZ, DDX23, SRRM1,
SF3A1, YAE1, FLII, NUMA1, KIFC1, ZC3H4, PYM1, RRP1B, SSR1, DPY30, DSG4, SLC25A6, SIK2, WDR1, AAMP, MYO1D, RPL35A, CDK2, NIPSNAP2, MACROD1, LTV1, SPTAN1, CRYZ, LAMB2, GM2A,
SPRR1B, KHSRP, CNN3, MCM3, VCP, IPO7, COA6, PECR, SART1, RPL22, NOP58, PSMD13, QKI, RPL10A, RICTOR, GEMIN2, OGDH, RUVBL2, H1-1, ERI1, SURF6, UTP14A, RAC1, LSG1, FUBP3,
DHX9, AP2B1, AHCY, SLTM, MTPN, SRSF3, LARS1, DOCK7, PIP, LSM2, CAPRIN1, PAWR, HERC5, HNRNPD, GARS1, SNRPB, RASSF1, DCD, KRT1, NCCRP1, RPL31, GTF3C5, KPNA2, RPL38, ZC3H13,
BCKDHA, BMP2K, SYNPO, ADAP1, RPS4Y1, MPRIP, XRCC1, NOP9, SMC1A, HTATSF1, SCAP, DDX56, EBNA1BP2, CCT4, ATAD3A, NQO2, NIP7, AMPD1, CEP76, RPL19, ZC3HAV1L, DHX30, SCAF11, ATP5PD, POLG2,
MDH2, PDLIM7, ARL2, RAN, HEATR4, HYOU1, SRSF7, NEDD4, HNRNPR, SF3B1, ARSB, H2BC17, SCIN, RBM43, MYO6, TGM3, TRIM56, RBM42, MCCC2, ACACA, NEDD1, ACTR2, MRPL16, SNRNP70, CNN1,
CMAS, SAP18, S100A16, MRPL48, DNAJA2, DNMT1, SRPK1, MYH9, MED12, CDYL, KYAT3, MAP3K14, LSM6, NUP88, TSR1, YBX3, PRKAA2, H2BC7, H2AC6, RPL29, ALDH1B1, GDF15, CYP4Z2P, PATL1, SMARCA5,
GSTM1, DENND3, VHL, BMS1, HSPH1, RBM4, CENPV, VAV2, KRT24, KCTD12, RXRB, PSMC3, KATNAL2, UTP3, FEN1, SDHA, KIF2A, CDH1, EEF1A1P5, FAM91A1, RBM3, SEC16A, F7, PPIH, SMC3,
DLAT, RAB3GAP2, LGALS3BP, ATP5MG, BRI3BP, ZNF512B, PHGDH, GPC6, PTK2B, SEC24A, TUBGCP3, WDR5, WDFY3, HAX1, ACTB, ALDH18A1, CAND1, PNKP, SPATS2L, RAB11FIP5, CBL, DNAJC9, SNRPD3, AFDN, EIF3F,
DDX28, S100A9, RALY, RPS27, MTHFD1, IMPDH2, MRPS27, DDX42, TSLIG3B, NUP205, MAP7D1, CC2D1A, IST1, IMMT, HADHA, TAF15, RPS10, TJP1, SPECC1L, LMNB1, BAG4, PABPN1, RMDN3, RAB1A, NACA,
PLOD3, GRSF1, MTDH, TUBA1C, RPL7, NRF1, LRRC47, AKAP8, SDAD1, SNRPE, CRNKL1, GMFB, UBB, SHC1, UBA5, CSTA, ALDOA, EPB41L5, CHD3, ABLIM1, ZCCHC3, RPL13A, RBM12, ACAD11, SYK,
ZNF638, MRPL9, CSTB, ZC3H14, CCDC86, SUMO1, RBM22, FLCN, RANBP1, RARS2, ACTG1, RPL21, DIS3L2, LIN7C, LARP1, SRP14, RAD50, NOLC1, MAP1B, ANK2, EIF2A, PKP3, TUBA4A, NUCLEOLIN, LSM4,
GPATCH4, CDSN, AP2A1, MRPS26, TRIM11, PRP4K, SEPTIN2, G3BP1, MRPL44, NSUN4, EEF1G, ANKRD30B, EZR, DNM2, PSMC1, HSP90B1, ANKHD1, AGO4, NCBP2, RPL3L, TBK1, TEX10, PNN, SEC23A, MCM4,
AAK1, EML4, ATP2A2, NUP210, NUFIP2, LIMA1, FMR1, GTPBP4, HLA-B, RPL13, CDC40, YWHAQ, KRT77, ATP5F1A, CAMK1D, RBBP4, PSME3, GPKOW, COLGALT1, DNAJB6, ZC3H18, MYL6, RPL23, ZNF24, RBBP7,
PTBP3, SNRNP40, EIF3C, APOB, RNASEH1, TMED7, KBTBD6, P4HB, EEF1E1, S100A11, GPC4, RPS6KA6, SF3A2, FXR2, MRPS23, CNTRL, ARCN1, RPSA, PRKAR2A, KANK2, RAI14, RANBP2, SLC25A22, HBG2, KIF2C,
CAMKK2, APRT, RAB35, TARDBP, IQSEC1, CHMP2A, KRT76, UBTF, DUS3L, RPF2, INPPL1, MRPS7, MKI67, RBBP6, RIMS2, MRPS28, NIPSNAP1, GART, HNF4A, GTPBP1, CALD1, HNRNPC, PSMA1, A1CF, RPL23A,
MRPL38, EXOSC3, ARPC3, TMPO, ACOX1, HMGA1, IMP3, SMURF1, PYGL, FAF1, PTRH1, SUPT5H, MRPS34, DDR1, DRG1, LSM14B, MYO1B, POLD3, TSR2, ASCC3, GLYR1, ACTR3, LYZ, MED27, CHAF1A,
NOB1, H2AZ2, MRPS35, RBM19, MARK4, RPL34, RPS6KA3, DCXR, ARPC5, EIF2S2, CLINT1, LARP4, MTOR, MEX3C, HNRNPF, PRKAG2, H2AC25, SPCS3, COPA, TXN, ARNT, HSPE1, DHRS2, RPS17, DNAJB5,
PIM1, ATP5F1D, NOL7, PDXK, BYSL, TUBB1, CDC5L, GMPS, PSMB6, DDX41, PRH2, PAFAH1B3, GNB3, PMVK, TRIM28, PAIP1, TUBG1, EPRS1, DOK6, KRT15, STON2, MSH2, AKAP9, RBM34, MED1,
HSPA6, HBG1, RARS1, H1-4, RBM27, MTAP, WDR36, PIK3R2, BUD23, MTHFD1L, RPS23, H2BC9, SYCP2, SKIC8, PAN2, PYCR3, SMARCC2, CHLSN, MRPS31, GMDS, NARS2, RPL15, UHRF1, IDS, KRT3,
EIF4H, DHX16, MPO, EIF2AK2, SLC7A6, MEPCE, NUDT16L1, DSC2, PAK1IP1, PEG3, DHRS7, DSTYK, DYNC1LI2, DARS2, TRA2B, POLR1G, TBKBP1, UBE2O, EIF3CL, CUL2, TCEAL1, ZBTB1, RRS1, NAA38, PRPF6,
JUP, FLNA, SIK3, EIF4G3, PRPF3, CAMK2G, RTCA, HNRNPL, INTS1, ATP1A2, KRI1, SRP9, NARS1, DDX21, CCT5, POFUT2, ATG3, USP11, COA5, NTPCR, KTN1, NELFE, GALK1, H2AC1, SNRPD1,
METTL16, NASP, GNB4, TARS2, POLR1C, EXOSC7, TPI1, DLGAP4, ACSM2B, GVINP1, NOP2, YBEY, MAP4K4, RPS16, MED24, SLC27A2, YARS2, PPP2CA, ZSWIM9, KRT85, NAA15, PDIA6, HNRNPA1L2, ATIC, IGHM,
UBR5, CDK2AP1, MVP, EIF3L, PTS, KCNAB1, EPB41L2, CSDE1, AURKB, PFKP, SLC25A5, XPO5, ESRP2, YWHAG, BANF1, SDCBP, NME1, MAMDC2, GPRC5A, PBXIP1, FAM151B, IRS4, H2AJ, MIF, ZCCHC8,
NUDT21, EXOSC10, MSH6, POLR3D, PCCB, PABPC1, PHB1, ATG2A, PGAM2, CHTF18, SHOC2, DOK7, H2BC12L, DNAJC13, PLS3, RPL24, GRB7, CLPX, SARS1, EIF4B, NIF3L1, PRPF8, IGKV1-5, PKN2, CTSA,
DDX18, ABCF1, EP400, PPP1CC, STK10, ABT1, CPM, SRSF10, MAGOHB, MAP1S, ASF1A, MYLK2, KRT4, SEC61A1, TNRC6A, TUBA1A, HNRNPCL1, TRMT112, DNAH1, H2AC12, RPS28, PRKAA1, MCM7, MRPS2, DNAJB1,
POP5, XAB2, TMOD3, CDK4, CAMSAP3, SMARCB1, MDN1, MGMT, IGF2R, PUS1, NCOA5, ATG4A, KRT27, AGO2, BRD8, PDCD10, FXR1, SEC11A, RPS12, MME, ASF1B, MYL12A, RACK1, DARS1, CTTN,
IGF2BP2, WBP2, LSM12, SND1, NOC3L, GUCY2F, SPCS1, PAICS, COPB2, H2BC13, MCCC1, SRSF8, MCM5, TMED2, BCLAF1, HADHB, AGO1, ACIN1, YARS1, PPP2R2B, CSTF3, UBN1, PELP1, EIF4A1, SPOUT1,
VTN, CTSH, XRCC6, RNF149, EEF1B2, CFL2, NFKB1, RPN1, RPUSD3, HNRNPDL, TOP2B, SYMPK, CALCOCO2, CNBP, HR, GTF3C4, VIM, KRT6A, RPS6, PES1, PUS7, COASY, CTSD, YWHAH, EIF4EBP3,
TAOK2, MYO1A, ITSN2, PGAM5, RPP30, CUL1, FLNB, TP53, FSCN1, AIMP2, WWP2, DDX24, FASN, SRM, RPS15, ALDH9A1, KCNH2, ACO2, XRCC5, ATP5ME, HNRNPUL1, SOS1, MRM1, HPSE, ANXA1,
SMARCC1, MAPKAP1, HNRNPA2B1, DSG1, H2AC20, VPS41, SERBP1, DEK, DDX17, RAB39A, LRRC15, ABCE1, PSMB1, H1-2, LIG3, FLG2, MYL6B, STIP1, NEFH, GSK3B, RFC4, MIDEAS, GSK3A, RO60, RPA1,
S100A7, TPM3, TOGARAM1, FTSJ1, DDX54, PLRG1, SYNCRIP, MATR3, MYH7, STMN1, MARK2, H2AC7, MRPS21, EIF4G2, EPDR1, PHF3, SRPX, NELFCD, CHMP4B, PGGT1B, RAB15, CKAP4, TTBK2, EHHADH, LARP1B,
ARRB1, MAT2A, ANP32A, ANXA6, GNAI3, YTHDF3, RBM14, SURF4, PABPC5, HSPA7, DDX39A, EPB41, COPB1, S100A8, PFN2, WDR45B, ACTC1, POLDIP3, ENO1, AGO3, MGME1, IGHG2, XPA, IPO8, TF,
POF1B, SMC4, SSBP1, MRTO4, TIA1, PHB2, MAP1A, RPLP2, API5, EIF3H, UBC, DNAJC10, H2BC26, KRT6C, FN1, LRPPRC, PSMC6, RAP2B, RPL37A, CAPNS1, HSCB, EDC4, POLR3B, RRP1, MRPS18C,
HSP90AB1, CHTOP, H1-5, KRT6B, CAVIN3, SFPQ, EXOSC9, GCC2, POTEE, IGF2BP3, ATP5F1B, AQR, RBM10, MRPL41, RPUSD2, TDP1, H2AX, CDKN1A, HNRNPM, PTBP1, TYMS, PACS1, CCT2, HMGB1, YWHAZ,
TFG, CGN, TBC1D2B, THBS1, MRPL17, LACTB, SSR4, MCF2L, CAPN1, FOXK2, CPSF1, TUBA1B, CSTF1, PSIP1, LUZP1, SUCLA2, DAP3, OAT, ACACB, PSMA2, MRPS5, MPG, PPIA, PPL, PDPK1,
TANK, SEC31B, KRT10, GUF1, PPT1, NAT10, MAP3K1, RPL28, HIP1R, HSPA5, PRPF19, ATP5PO, GPI, ALB, LDHB, PARP1, MAGEB2, CD81, TCERG1, WDR18, HNRNPLL, SAR1B, LETM2, RPTN, NMT1,
TECR, CCT7, SMCHD1, MAP4, TTC9C, CCDC9, SF3B4, PLOD1, LRRC59, RPS25, DIMT1, YES1, KHDRBS1, RPL11, ISG20L2, HDAC1, NOP53, NUP93, TAGLN2, LMNA, SPTBN1, PDCD6IP, TPM2, STOM, MOV10,
RBM39, MRPL40, RUVBL1, FUS, PUM1, RBM4B, CD2AP, ITGB4, UBE2NL, RPL5, CWC27, POLR3C, PPP6R3, MICU1, MYCBP2, PSPH, KLHL12, CAMK2D, RPL12, SAFB, CWC15, ZYX, SMC2, SF3A3, MAPK1,
MPHOSPH10, TOMM34, SERPINH1, LYAR, GABARAPL2, C1QBP, CAVIN1, HDAC6, POLRMT, GAR1, LIN7A, BRIX1, NOP14, UNC45A, ADD3, SLC25A10, DLD, DCAF1, GTF3C3, RPL27A, NPM1, SNRPC, ACADM, CSNK1A1, UNC80,
TPM4, SNW1, BAIAP2L1, ESD, ALKBH7, SPCS2, GTPBP10, HSPA1B, RDX, DHX37, MLF2, FLG, SMTN, KRT13, RCN1, ITGA5, LANCL1, PSMD11, APOE, SEC23B, HSP90AA1, PRKCI, RPS11, THUMPD1, SYNGAP1,
DDX6, RBM17, NBR1, TSLIG2, MEMO1, AKAP8L, HMGB2, SF3B3, PRKAB2, CCDC124, DNAJB11, VMAC, SEPTIN9, NOP16, CALR, ALDOC, LSM14A, HCFC1, CLIC1, CGGBP1, HSDL2, RPS6KA1, ISY1, DAZAP1, ICAM1,
HTRA1, U2AF2, DDX39B, ITPR3, PRDX6, SUPT16H, RPS20, MED4, DYNC1LI1, MED14, HEATR1, RBM47, ARF5, TRA2A, ARFGEF2, NDUFA2, CRYBG1, GIGYF1, YTHDF2, UTP18, NDUFS1, SCN1A, PUF60, KRR1, CKAP5,
VPS13D, G3BP2, ATG16L1, QPCT, IQGAP1, YBX1, SCAF4, ANKRD17, EIF4A2, PRDX4, DHCR7, SCYL2, SHMT2, NOA1, ULK3, SMN2, PRDX1, SNRPB2, HSPB1, TIAL1, NOM1, RBM12B, MAGT1, SLC2A1, KRT18,
NEK9, DDX3Y, CD59, EIF5A2, SMAD6, SYNE1, SUMO2, MRPS16, MICU2, POLD1, RPL18, JAK1, LONP1, PRKAG1, PRPF38B, PCM1, PTGES3, TMEM214, FBL, BOLA2, MED16, ACTG2, RASSF5, GNB2, DECR1,
TRMT61A, HSPA9, NSUN2, TNK1, SNRPA1, MAPK8, GSTM3, PPA1, LMO7, CBR1, XPOT, KIDINS220, PCMT1, NOC2L, GEMIN5, SERPINB3, POLR3A, TFAM, EIF5A, MYO3B, MORF4L2, UBE2M, SEC31A, NUP188, H3-4,
CSNK2A1, SNRPF, ACTL6A, NCAPD3, EIF3K, SENP3, RANBP6, PHF5A, CORO1B, HNRNPH1, NUP214, NOC4L, PBRM1, ATXN2L, FBXO6, RTCB, AARS1, RAB33B, EIF3A, H2BC11, LLGL2, DGAT2L7P, RFC3, TRIM45, FUBP1,
ASAH1, KRT73, CHERP, RRP12, PRPF39, EPN1, PFDN2, PSMD12, LYPLA1, YTHDC2, RBM15B, MARK1, MAP3K11, FIP1L1, SRSF6, U2SURP, LIN28B, PCBP2, MYH10, NEXN, RPL32, ZC2HC1A, PCCA, TSN, ACTN3,
RBM25, GOLGA7, STOML2, AIMP1, MAPK14, PPIE, GLUD1, WWP1, DDOST, HSD17B8, NAP1L1, METTL17, ZFP91, HAT1, NELFB, LRRFIP2, RFC5, TDRD5, FTO, TENM3, DYNC2H1, ARPC4, TSLIG3C, ASPH, DBN1,
MET, KRT2, RPL3, POTEF, RNMT, CCNT1, VAMP8, DBT, IQGAP2, AKAP1, EIF2S3, GSPT1, EIF4E, CTCF, H2BC14, PIK3R4, VASP, PSMC4, SAFB2, NME2, EIF6, POLR2E, RPL26L1, NKRF, SF3B5,
APP, FNIP1, EIF2S1, CCAR1, TMEM109, ZNF326, RPL37, DAPK3, UBL4A, IQCB1, DNAJA1, RBM26, AP2S1, RBM15, PCBP3, RPL27, H2BC15, TUBB2A, TBL2, SLC4A5, TICAM2, DDX3X, DHX38, ZC3H15, ZC3H11A,
DDX55, ACTA2, CWC22, SEPTIN7, GTF3C1, EPB41L1, PSMA7, ZNF787, CLTC, SRSF2, GSN, SRSF1, MCM2, BAZ1A, POP4, TNPO1, AGBL1, PNO1, PREPL, TRIM21, SRSF5, RBM28, PRDX3, PSMB4, CHCHD2,
EIF5, DNTTIP1, DDX46, SET, CCT8, LARP4B, FAM120A, CHCHD1, SQSTM1, RAB7A, FAU, ATG4B, TUBB4B, KLF16, POLR1A, STK33, VDAC2, SKIC3, NUDT1, MRPS15, MARK3, GTF2B, PSMC5, RPS10P5, CDC16,
H2AC13, USP7, FASTKD2, MYO1C, VSIG8, GABARAPL1, HSPD1, SEC11C, CYP2C8, HIP1, EMD, CCM2L, PSMD9, DKC1, RPS19BP1, RAMAC, QPCTL, NCOA7, PABPC4, BUB3, PSMA4, SRPK2, SEC24B, RPL8, ABLIM3,
CORO1C, SRSF11, BUD31, VCAM1, FTSJ3, YLPM1, CIRBP, DECR2, PICALM, TCP1, NXF1, CELF1, FARP1, EEF1D, DHX15, TMED9, COPE, SLC25A3, GRPEL1, SNRPA, EXOSC2, ATP6V1G2, ESYT2, GRWD1, RPL4,
CAPZB, AP2M1, GLA, U2AF1, CLTCL1, LDHA, RPS6KA4, HNRNPK, CHM, TRMT6, C8orf33, GFAP, VARS1, CCDC88C, PRKCA, MRPL12, PI4KA, DDX20, KRT78, LYPLA2, CEP250, COL8A1, GCN1, RPL6, EXOSC5,
KRT82, MAGED1, ITCH, CLPB, CAPZA1, IGHG1, YWHAE, CDC42, CFL1, SEC13, ESYT1, MAZ, MYO18A, MYH13, UGDH, PPP1CB, SRRT, GANAB, SDHB, SRI, SFN, F8, MRPL45, BCAP31, SUPT4H1,
NONO, DYNC1H1, NEK1, IRGQ, SVIL, DNAH2, MACROH2A1, EEF2, ACSM3, LAMA5, PLK1, ARPC1A, ME2, CACYBP, HS2ST1, POM121, DYNLL1, PFN1, PPP1R10, ZRANB2, RPL10L, MARCKS, CBS, PIGK, PPP3CA,
KRT31, BICD1, SEMG2, MBNL1, SOX15, CCT6A, AUH, H2AC14, TGM1, KRT7, USP39, GAPDH, BCAS2, NDRG1, ILF3, TRAP1, ITGA4, MED13, USP10, GYG1, POLR3E, MYCBP, PPIL1, HNRNPUL2, ACAT1,
AHSA1, RPL18A, SNRNP27, MED17, SNU13, KRT71, SNRNP200, NDUFS3, THRAP3, SERPINB12, DLX4, DDX1, KRT33B, S100A10, HDLBP, PRKCZ, TFB2M, RPS29, SMU1, WDR62, GOLGA2, FKBP4, EIF4A3, RPS13, GNL3,
AIFM1, STK4, LAD1, TSC22D1, KRT9, PSMD3, BCL2L2-PABPN1, TPM1, H2BC5, GLRX3, RPS4Y2, HKDC1, RACGAP1, YWHAB, ACTBL2, TRIM24, PPIL4, SCAF1, AK2, TTN, STAT3, SIPA1L2, PRRC2A, UBE2L3, RBMXL2,
ATP5F1C, PEF1, SRSF12, LAS1L, AHNAK, CUL5, C18orf32, LLPH, PLCD3, MED23, VARS2, HNRNPA3, EHMT2, SLC25A4, TBC1D15, PDCD6, CHCHD3, TRIP12, EIF3M, NCOA3, GP1BB, H1-3, HRNR, BLVRB, KDM1A,
NUP153, SHROOM3, RAP1B, PSMD2, POLR2B, NEBL, HSP90AA2P, MYH4, ANP32B, H2BC3, RCC1, RPS19, MRPS14, PPP3CB, ERLIN1, HSPA4L, CBR3, NCBP1, PPP2R1A, SPR, PLEC, TUT4, COL17A1, IGF2BP1, TNK2,
UACA, RPA3, KRT5, RPL10, TUBB3, HSPA1L, TUBB6, RCC2, THOC2, GNAI2, ILF2, TFPI, HCFC2, TIMM50, GNL2, POLR2I, RANGAP1, ETF1, RPP38, STAU1, PIP4K2A, WDR6, NUSAP1, PKP1, DDA1,
NRIP1, EIF1AX, KRT35, VCL, IPO5, RPS3, SERPINB4, TTC21B, IKBKE, PKN1, SUPV3L1, GMPPA, ZFP36, PTPN23, GRB2, TRMT2A, EXOSC6, KRT16, NAP1L4, TFRC, CANX, HNRNPAB, MRPS22, AKR7A2, ANKFY1,
FERMT3, MRPL43, FYCO1, WDR77, YTHDC1, QARS, SLC1A3, MLST8, TNRC6B, H3C15, DIAPH1, H1-10, GNB1, EIF4G1, DHX36, DNAAF4, NBPF8, MYH14, CSNK2A2, PPP1CA, MAP1LC3A, HK2, LSM1, AGRN, CBLB,
COPG2, RPL17, KEAP1, CTPS1, GAK, MRPS17, DDB1, ARF1, CLTA, BEND5, RPS24, PSMA6, P4HA2, RPS3A, UBA52, HNRNPH2, PRMT5, ATAD3B, CASC3, C19orf53, CCDC106, ARHGEF2, MAPRE1, EWSR1, GTF2I,
DST, ALDH3A2, RPS27L, NSMAF, RAC2, MRPS12, EIF3B, FGFBP1, IFI16, LUZP2, MRPL22, IARS1, TJP2, ZC3HAV1, SAMHD1, MACF1, POLG, RTRAF, TEFM, USP34, SIN3A, PGK1, RPL26, WDR11, TUFM,
SART3, EXOSC1, PRR5, NAPA, DYNC1I2, POLR2H, EEF1A2, CCDC59, ACTN4, MTA2, UBR3, TRAF6, IK, DDRGK1, RPA2, ARG1, SPTBN2, SNRPG, NUP155, GSTP1, RPL13AP3, TP53BP1, EIF3D, FOXK1, EMG1,
ARF4, MAGOH, VDAC3, RPS18, UPF1, VAPA, PTRH2, AZI2, PYCR1, HPRT1, HSD17B10, SPECC1, HARS1, GTF3C2, FLNC, TNIK, DOK1, ARPC2, CDK3, H2BC12, PCNA, SLIRP, PNP, RPL36AL, SLC25A1,
SRRM2, TTLL12, RPS2, COPS5, H3-3A, CTNND1, BAG2, UBAP2L, PWP1, RCBTB1, PRKDC, CYCS, PRMT1, RFC2, NUAK1, TUBB, PURA, ACP1, MLLT1, LUC7L2, DPF2, KRT14, DDX50, TOP2A, SNX3,
EIF5B, DDX27, DBR1, XRN2, PATZ1, NQO1, HEXIM1, PSMB5, PARP2, NME4, H4C6, DTYMK, VTA1, CNOT1, UFL1, RPL35, PABPC3, PPID, DNAJC7, CKB, UTRN, ESF1, STK31, THOC6, SSRP1,
PSMD4, ACOT9, CSNK2B, RPL36, POLD2, USP9X, POLR2D, PKM, PRPH, RPL36A, LUC7L3, CSE1L, VDAC1, TRIM25, H2BC21, GOLGA3, LCK, ADAMTSL4, MRPL18, COXFA4, FLOT1, RPS26, DHX8, ATP9A, RPS7,
POLR2A, SRSF9, RNPS1, ZNF510, ACLY, SCRIB, TOP1, CPSF6, STRBP, RSL1D1, OBSL1, H3C2, PTCD3, TMC1, HNRNPH3, LGALS7B, TMEM160, MTREX, DDX5, CHD4, STRAP, PSPC1, LRRC1, TOP3A, NKAP,
PRKACA, PCBD1, SGPL1, DSP, HSPA8, WNK4, CPSF2, SSB, CALML5, RPS8, CWF19L1, HSD17B4, RCN2, TARS1, CAT, CPSF7, ALKBH5, RPS4X, KCNAB2, TRIM41, EPPK1, LAMB1, ANXA4, ECH1, MTFMT,
EPS15L1, ALYREF, ABCD3, KARS1, SRPRA, EFTUD2, FAR1, AZGP1, ANXA2, MSI2, RRBP1, PPRC1, APOBEC3C, STK3, APOBEC3B, LUC7L, UBL5, CPT1A, GABARAP, GOLGB1, DDX47, SNRPD2, CCT3, PPP1R9B, TSLIG3A,
PPP1R12A, PRKRA, CNP, KRT8, HP1BP3, CAD, AURKA, POLDIP2, GEMIN4, UBD, HACD3, PRPF40A, FHOD1, RPS14, LLGL1, METTL1, RPL7A, NUDC, PSMB2, RBMX, SF1, HMGB3, FNTA, MRPS9, TPR,
PSMC2, DDB2, PRDX2, SERPINB2, PEG10, DUT, NELFA, EEA1, PUM3, CSTF2, H2AC19, RPL7L1, TUBA3C, UTP23, CDK1, CARM1, HEBP1, NOP56, ATG7, RAE1, FYTTD1, ERH, PRPF31, ASCC2, RAVER1,
TOX4, HNRNPA0, HDAC2, H2AC4, HEXIM2, MRPL11, POLR2C, RPLP1, RPL30, STBD1, SACK1H, KRT80, SF3B2, APEX1, H2BC18, CUL3, PIN1, HARS2, HNRNPA1, SRSF4, PRRC2C, HBZ, SEC61B, S100A6, RPN2,
CLASP2, HSPA4, VPS35, KLB, GYS1, ATP1A1, MOGS, KRT75, GNB1L, PPIG, MSH3, EXOSC4, ENO2, ESR1, PABPC1L, SREK1, DHX57, H1-0, PEBP1, MLEC, LGALS1, UCK2, CIZ1, PDHB, POLR1E,
IGSF8, TMED1, MYBBP1A, YTHDF1, PNPLA6, TCOF1, PFKL, UBR4, THYN1, ANXA7, CTNNB1, FBXL13, ATP5PB, MYH7B, COIL, STAT5B, PSMD1, ACOT8, MPP2, PGD, MRPL15, DHCR24, EIF3G, DIS3, MRPS18B,
TRIM29, CMSS1, CBX3, RAB10, FBXO22, LSM3, EPS15, SLK, GSTK1, EEF1A1, SLC25A13, EIF3I, KRT17, SUB1, PCBP1, RASAL3, SMURF2

Gene set: RPS9
ribosomal protein S9. Ribosomes, the organelles that catalyze protein synthesis, consist of a small 40S subunit and a large 60S subunit. Together these subunits are composed of 4 RNA species and approximately 80 structurally distinct proteins. This gene encodes a ribosomal protein that is a component of the 40S subunit. The protein belongs to the S4P family of ribosomal proteins. It is located in the cytoplasm. Variable expression of this gene in colorectal cancers compared to adjacent normal tissues has been observed, although no correlation between the level of expression and the severity of the disease has been found. As is typical for genes encoding ribosomal proteins, multiple processed pseudogenes derived from this gene are dispersed through the genome. [provided by RefSeq, Jul 2008] (NCBI Entrez Gene Database, 6203)
Link: http://www.ncbi.nlm.nih.gov/gene/6203
